microRNA set: protein serine/threonine phosphatase inhibitor activity (GO:0004865)
Species: Mus musculus
Database: miEAA, GO Annotations indirect mature

microRNAs (6):
- mmu-miR-362-3p
- mmu-miR-466f-3p
- mmu-miR-466m-3p
- mmu-miR-466o-3p
- mmu-miR-466i-3p
- mmu-miR-329-3p
